Organism: Homo sapiens
Source: Enrichr library huMAP
Set type: proteins that physically interact with the named protein or belong to its complex
Resource: http://proteincomplexes.org/

Genes (86):
MRTO4, GNL3, RPL36A, ZNF629, LYAR, TSR1, NOC3L, RRP9, NOP53, ZC3HAV1, LLPH, DHX30, ZC3H8, BRIX1, RPS13, MOV10, ZCCHC9, FTSJ3, RPS24, RBM19, STAU2, POP1, GAR1, NOP16, RPS17,
DDX27, SURF6, PURA, LIN28B, EBNA1BP2, PABPC4, RRS1, MPHOSPH10, NKRF, TENT4B, ZNF770, REXO4, MRPS26, PES1, RPF2, DHX57, RBM28, RPL7L1, RIOX2, IMP3, ZNF771, RPS5, CCDC137, DDX10, NOL12,
RBM34, DDX18, GLYR1, YTHDC2, IMP4, IGF2BP3, ZCCHC3, KRI1, RPL26, CHLSN, NIP7, DDX56, NOP56, DDX21, UPF1, ZNF512, RPL15, RRP8, GZF1, RPL26L1, DDX31, NSA2, BMS1, LARP1, TTF1,
RPL17, SRP72, GTPBP4, C1orf35, XRN2, DKC1, BOP1, LARP7, MYBBP1A, RRP1B, DDX24

Gene list: RSL1D1
